Transcription factor: NKX2-2 (NK2 homeobox 2) (part 1 of 3)
Species: Homo sapiens
Database: TFLink, small- and large-scale evidence

Targets (10336):
USP25, TBC1D22B, INO80E, EXOC2, DNAAF5, TRIM9, ASCC2, IFI6, PDCD5, LMTK3, NDUFAF6, WNK1, ERCC5, DUSP7, INTS5, RTN4RL2, LPXN, ZC3H11A, DMXL1, SNTA1, FNDC3B, TOMM6, ZNF267, SYT11, GABARAP,
FOXP4, USPL1, PPWD1, HOXB6, TRAPPC14, FAM110C, RPA3, RNF181, POLE2, RBSN, SLAIN1, LTBP4, VPS45, KDM4C, KDM2B, CCN3, TMEM14A, NHLRC2, SLC31A1, MUL1, TSNAX, MLKL, PINK1, NEK10, DYNC1LI1,
MBTPS1, GGCT, STAT3, MRPL32, PSCA, KIF5B, RNASEH2C, FYTTD1, VWA3A, MRPS28, SMIM1, PPP1R13B, STUM, ZNF572, DNAJB12, NDUFAF2, PAXX, DHX35, PACC1, PPM1L, KCND2, FCGRT, SEPSECS, SNRPD2, MEX3A,
CSTF2, CXorf58, YIPF2, FKBP15, ABHD11, WWC1, CLK3, AGL, FAM228B, PEF1, RPL35A, FAM162B, NUP42, CEP19, PYGL, BRPF1, TMSB15A, ZNF562, CEP112, SRRD, EIF2S1, TAF6L, IRAK2, CD302, PNMT,
NPIPB2, AIDA, CLHC1, SLC25A27, EPB41L2, CDV3, SRI, RB1, RUFY1, THUMPD3, CCNI2, RNF186, SUCNR1, CYB561, TDRD5, AMPH, TM2D3, NAT14, GAS1, REEP4, PNMA1, PDZD2, RINL, H2BC4, PLCG2,
OGFOD2, RNPEPL1, CPSF3, GSR, HADHA, IFT52, H3-3A, DCLRE1C, DENND4B, MAT2A, CPSF6, RIN1, ALDH5A1, ZNRD2, METTL26, LBH, ST6GALNAC5, PXYLP1, GPATCH2, HAUS2, EIF2D, RPF1, NTM, PSMD10, PIGH,
ZNF530, NBL1, PHF21A, RBM33, GPRC5B, ALDH18A1, TCTN1, GUCY1B1, TLE1, SERINC1, DBP, TMEM68, PRR36, CAST, ZZEF1, BBS2, PLIN5, PTBP1, OXTR, WDR53, MYSM1, MGAT5, ZNF417, PLA2G4F, ZNF564,
CNBP, PIGX, CR1L, TMBIM4, GORAB, HSPB8, VTA1, LDLR, SST, HSP90AB1, IFI35, HNRNPUL2-BSCL2, CNNM2, STK38L, MDH2, STARD7, ZCWPW2, MAP2K5, AGO2, RRAD, IGLV3-21, FBXL12, UBXN7, TPRG1L, ADAT3,
APC, ZNF543, GDPGP1, GPR37, DHRS4, XPNPEP1, SSNA1, POLH, COX17, RAD23A, GTPBP2, CREBZF, TECPR1, ZDHHC6, SERBP1, HSCB, LRP2BP, SMS, AJUBA, WSB1, EFR3B, ATP6V1C1, PTX3, ABCB8, GLS,
HAAO, SNX1, TP53BP1, CCKAR, SLC7A8, TPST1, S100A14, BLCAP, ATF7-NPFF, NF2, FBXO33, STRN3, ADRA2A, CLN3, MAP3K11, HDAC1, ZNF250, LAP3, SLC25A16, CTTN, PIK3CA, TMEM260, VAMP3, WDR87, DMXL2,
RPL7A, PCCA, SHLD1, F5, SYNGR3, KIF1C, MAP3K3, KLHL12, CHMP4A, FEV, STXBP4, HGH1, CFAP298, MAP3K5, ARMC1, GPR101, HMCES, ZNF391, DDX23, FGG, KDM5B, TKT, TRIM56, GFER, LINGO1,
SOX13, LRRC20, ZNF697, RAD17, SLITRK5, MYDGF, FAM111A, ZFYVE27, CDKN2D, HEATR6, NOVA1, TMEM253, SPG21, ZNF93, CAMK2D, TXNDC9, SP1, CCDC148, IFT172, SPTAN1, JDP2, SLC35F2, IMMT, H2BC3, PPP6R3,
NRXN2, DDX27, SREBF1, TSFM, HNRNPR, SLC22A11, DYDC2, INPP5B, ARL14EPL, MOGS, BLOC1S1, HEATR1, AGBL3, ACTR10, SBK1, TNFAIP1, USP54, HMGCS1, ZSCAN12, CHST14, COMMD7, SOX2, UQCRQ, NCOA3, MED27,
TARBP2, PRRT2, EXTL3, RMP64, LIN37, FECH, SLC25A53, GPR146, STOML2, RERE, MXRA7, HDHD2, RWDD2A, ASPHD1, TERF1, MTDH, WDR74, LARS1, KCTD11, BSPRY, DGCR8, LARP7, PAPPA, KATNIP, SF3A2,
RABGAP1, OSBPL7, BOLA1, KIF20A, NTAQ1, IGKV6D-41, IL31RA, ARID3A, MZT2A, AZIN2, SUPT7L, DNAJC24, SEMA4G, MIX23, GCH1, RNF26, ERI2, LLGL1, ZNF30, FOSB, GTF3C2, AGK, GNG10, FAM13C, ENTPD4,
HACD2, CFAP57, PLEKHG1, TIGD4, FZD4, GRIA3, PRRC2C, RPL28, PGBD2, RFWD3, PPP2R2D, PTPRG, BYSL, ORMDL3, NOP16, RNF151, COMMD3-BMI1, RPS13, TSN, PNMA8C, SPACDR, ZRSR2, FADS1, HSBP1, SIRAL2,
MOCS1, MCM6, VKORC1L1, CAGE1, C6orf120, ASB16, ZNF90, BBS4, INPP4A, WBP4, TTC21B, ASRGL1, XRCC1, TCEANC, RRAGD, TMEM200A, SPRYD3, TMEM275, CPNE3, RPLP1, SYS1-DBNDD2, NUP205, RAB3GAP2, SART1, ALDOA,
DDB2, TEX38, WDR43, DGCR2, PPA1, CLPTM1, NR4A3, ZBTB17, MRPL11, CCDC85A, EFHD1, TTC8, INPP5J, XRN2, RAD52, MCOLN1, DYNLT2B, CAPRIN1, TADA3, FBXL18, C3orf18, TRIM14, PEBP4, SLC14A2, MCOLN3,
CNNM1, DRC1, DENND2C, USP27X, CDKL4, FSAF1, ACP7, SLX4IP, PIH1D1, SLC10A3, ADNP, ZNF32, ABI3BP, FBXW11, LRRC31, UBTF, PCK2, SNRPB, KLHL3, FLYWCH1, RC3H2, CENPM, DDO, RCBTB1, NPHP1,
MCM3, EXOC1, KIF2A, KCTD15, NUDT18, AGTPBP1, AKAP19, STX4, RTBDN, RCCD1, PAXIP1, TPT1, SOS2, ZNF19, CACUL1, PTPN1, HNRNPLL, DLG3, PHYH, ATP5F1C, ATP6V0A2, ZNF585A, HABP2, MSS51, GALNT4,
BLM, ZNF438, ABCF3, ELF2, SHPRH, CYB5R4, ZNF410, RAB18, ATP9A, MUTYH, HDX, VWA8, KCNB2, C6orf163, MED11, CIB1, GNAI3, ESRP2, THAP5, DZIP3, SLIT3, SOCS3, ARFIP1, BMPER, BNIP3L,
HAO2, ZBTB21, PEX11G, MAPK10, CNOT11, MRPS16, POLD1, SH2B3, PCDH18, DUSP11, AP1G1, CCNF, FAR1, CA11, CNOT10, REV1, PPP2R5C, HROB, TSLIG2, MRPS18C, NPAS2, PIK3C2B, GAPDH, MORC3, ZNF502,
CRIP2, LYSMD2, TUBA1B, RNF115, PPIE, EMP1, HIF1AN, KLRG1, GSS, RBM48, FRS2, PDAP1, MLXIP, SIX5, ZNF589, FH, SLC30A2, JAKMIP1, DNAJC21, TMEM200C, SNAPC5, FBXO10, TMEM9B, MTMR4, ING4,
TRAPPC9, NECAP1, NUAK2, CREB5, EDAR, C6, SEC14L5, KIF3A, ANKS4B, BMPR2, NOLC1, ZC3H15, KCNK12, IGF1R, EFCAB7, TAOK3, MRPL57, APAF1, DPY30, VIPAS39, ATP10D, CCDC124, PSMG3, ANKIB1, GCSH,
SCRT1, FBXO3, ADAM19, PRKACA, DAPK2, BIRC3, PAFAH1B2, ZC3H13, MBD3L1, DNAAF2, GPR35, ZNF180, CHST7, FANCL, SMG6, QTRT1, LARP1, SMCHD1, IP6K1, HGSNAT, EID2, INCENP, CCDC142, PDE11A, UBL7,
LPGAT1, TSSC4, STAM, GALNTL5, ADM, MAX, SH2D4B, SLC38A7, TNIK, SMPD4, SDAD1, CDC50A, PAK6, RASSF10, NTN1, C18orf32, THOC7, RNF217, SNX8, NANS, TLCD5, ZNFX1, POLE4, MRFAP1L1, HYKK,
DCAF16, ABCC8, TEX261, NRGN, IFIT2, ADAM17, SH3BGR, PPP1R16A, CDC40, SDHB, TSEN54, RPS11, IFRD1, MORN5, IPO11, EEF1AKMT2, CCDC97, PPP1R3C, SLC6A19, ADAM8, PPARGC1A, ISOC2, METTL27, SPMIP4, BMP2,
ACOT1, EFTUD2, CXADR, LAMB2, NDUFB4, MXI1, DNAJC17, TACR1, TYK2, UBE2B, NT5DC3, CLK4, PHC2, PI4K2B, HNRNPAB, RNF167, MC3R, MAST1, FBXO6, CKAP4, TUT1, ARHGEF37, CITED4, USP8, CDIP1,
FNBP1L, NSMF, WNK3, SPIN1, CACYBP, PHF3, TNRC6A, SUN2, PTGS2, PDCD7, EBF1, CCDC87, YIPF1, ARHGAP26, EXOSC9, MEIOSIN, TBC1D10B, CKAP5, GSK3A, SESN1, GARS1, GBA1, KCTD20, NUP98, ACVR1C,
USF1, USP3, KCNJ4, CENPS, ODAD4, ETFRF1, ZNF350, C19orf38, ATP5F1D, ZNF335, MS4A6E, SGSM2, RAB27B, MSRB2, LGI3, CAPRIN2, ACOT12, VEGFC, CPSF1, ZNF264, LEPR, PHF6, LMBRD2, CYTH2, VGLL2,
EIF2AK2, CCNT2, BRMS1L, MAFA, TMEM263, IGHMBP2, KLF6, TMEM165, ZNF638, SNRPD3, IST1, TXNDC17, RABGGTB, PDGFRA, NRAS, STRN, AK8, EFS, MCAT, CNPY4, DPYSL2, ZFP37, MORN2, RETREG2, LMNTD1,
OAS3, LYPLA2, PDCD11, UNK, CSTF1, SLC23A1, TMPPE, GMDS, GLTP, SFSWAP, SMIM8, ZNF587B, MAP4K4, SCAMP1, UBE2W, NPHP4, PPP4R1, GATAD2B, TOPBP1, INTS10, TAS1R1, RIOK2, FRRS1, FBXW5, MAIP1,
COL5A2, PHB1, TBCB, NMD3, TSSK6, METTL21A, ZNF597, NOD1, SUGP2, SS18L1, NUCB1, SPATA6L, EFCC1, PRPF6, VPS41, TM7SF2, RIF1, HAMP, SP2, TMEM97, TRAPPC6B, POP1, BCLAF1, PRDX5, UQCR11,
GABPA, TENT5A, RAD51, PLXNC1, SUPV3L1, RAB3GAP1, DNAJC11, ZNF547, HERC5, VWDE, HAUS4, ATP6V0C, ZYX, RFX2, SFT2D3, ACTA1, ARFGAP1, PDXDC1, SYAP1, EVA1A, FABP3, PIGK, TOP3A, STK39, STK26,
DNAJC8, TTC1, CABYR, TMEM107, GOLPH3L, AK9, ZDHHC12, TRAJ50, RBM14, LRCH3, DERA, ZNF227, PDZK1IP1, AGFG1, RRM1, SLC1A5, RSPH3, CREB3L3, ZNF821, IMPDH1, HPRT1, AKR1B1, MINDY2, SNX22, CNGA1,
OGDH, FAM86C1P, CCDC13, RABEP2, ISCA1, FLVCR1, HDIP1, TASOR, CYP2J2, SLC9A8, MTMR7, NOSTRIN, ZNF248, GFM1, ZNF404, CYP4F12, MOB4, INTS14, MRPL1, NCSTN, PTPN13, POP5, ZNF25, EXOC8, TARDBP,
THNSL2, TTC19, PKN1, MELTF, ESYT1, FBXL9P, PARP3, RTCA, GCHFR, RABEP1, EVA1C, ZNF229, SOD1, SPRYD7, ROBO3, DGKQ, BAZ2B, GNB4, MIS12, GALNT13, EXOC6B, LAPTM4B, GAA, TRPC4AP, CD99L2,
EWSR1, DCLK2, WASHC2A, SELENOW, EMC3, CLPB, TUSC2, DEFB127, ELAPOR1, SAMD4A, ERCC6, TBCD, RPL38, NUDT7, SLC20A2, EME1, FMR1, PIGP, UBE2D1, ZXDC, DUS3L, AJAP1, NDUFAF8, NUP160, FASN,
KCNA5, PCYT2, DNAJB4, ARSB, AMBRA1, FSD2, DYRK3, ZNF263, CERS5, KRTAP12-1, CHID1, NIPAL1, PSMD13, GPR137C, NRP2, GPLD1, HBEGF, USP2, TIMM10, CEP128, PMAIP1, MSX1, RNF43, RINT1, BCAR3,
MTPN, EID1, PSMF1, NCBP3, ABHD6, WDR19, NMNAT1, UBALD1, PXMP2, ZSWIM4, ARHGAP27, ZNF133, SMARCAL1, ITGA6, VARS2, MAP1A, KLHDC1, EPHA10, PLOD3, MAP3K6, SMAD3, TARS1, IKZF2, FARP1, DPF2,
UBR3, NBEAL1, MRPL40, TFB1M, SPSB2, SIT1, SUGCT, B4GALNT1, FOXM1, HMGN4, MAP3K4, TRIAP1, SMAGP, ZNF212, RPS27A, ECHDC3, SEPTIN10, FCHO2, RPA2, TOP1MT, TMEM245, MAN2B2, ABCA2, LLPH, GTPBP8,
RPL23A, MTHFD1, ADAP2, MARK3, FBXL4, GPT2, KLF3, SEPTIN5, GLIPR1L1, NUP62, DCDC2B, MTCL2, WDR73, ALG10B, LGR4, TMEM145, CDCA3, EMC7, KDM4B, CTIF, PLIN2, SAMD3, INTS13, OR4Q3, TCF12,
TMEM158, INKA2, AUP1, SERPINB1, AFG1L, CHMP3, MED9, CNST, PYURF, TSPAN33, GRPEL1, CARNMT1, PTGDR2, ZNF789, ZNF772, BEX3, SPCS2, ZNF619, DCUN1D2, SLC16A2, NOL12, LRRC47, GSDME, WDR25, SLC30A9,
TM4SF4, FBXL3, TEKT3, SIAH3, BEST1, FGD6, ESYT3, ZNF672, SOX7, IL1R1, KLK10, DCAF13, LIPA, WFDC10B, CRYGA, AIPL1, MGME1, EID3, RAB5B, FBXO32, ACY1, CNOT6L, CHMP2B, TRAIP, ELOVL4,
TMEM271, HPS5, PGRMC1, GDAP1, LEPROT, APBA3, GLO1, TBC1D9, RPL13A, GPD1, MYNN, ADISSP, CFAP157, RANBP10, AQP11, CNGA4, TPGS1, PIN4, SIM1, WFS1, PPOX, DYNLT4, GUK1, CD68, ZNF154,
MRI1, USP40, PHC3, PCSK9, TRADD, PEAR1, IGLV9-49, DCAF15, CARD8, GDF9, CHD4, ERMN, FEM1C, PIWIL4, YBX1, PSTK, MBD4, CCT6B, EML3, OLFML3, HSPB3, DEDD, NUDT6, ZNF781, NUP88,
PBX4, ATXN2L, ACBD5, PRKAB2, HS6ST3, NCBP1, RAD51AP1, ARNT, ZNF497, SFR1, CASP2, PBOV1, TMEM14B, SLC35D1, PGAP2, MCRS1, FXYD6, AHCYL1, CBY1, SMG5, NOCT, EEF1E1, POC5, PON3, CACNB2,
MCOLN2, RBBP8, RBM12, BTC, BHLHE40, METAP2, SLC25A11, PRG4, RBM7, HYCC2, KCNK7, FARP2, HNRNPDL, PHYHIPL, PIK3CB, RTN2, GNPDA1, LSM11, CTNND1, CHKB, YTHDF3, ZNF440, RUFY3, PML, DPY19L4,
ELAPOR2, NDUFV1, CPLANE1, CSNK1A1, ABCA7, PURA, CEP55, MYC, IGKV3-20, PIH1D2, MYCL, SLC25A36, AKAP8L, ALKBH2, CXCL3, POLR2D, PCMT1, AP2S1, SSB, DHX9, PYROXD1, CFAP44, RGS5, TSC22D3, TMEM256,
NIPSNAP3B, ZNF217, JMJD8, CFAP54, PDCD6, POU2F3, ERICH6, TAF9B, DDX28, EIF1AD, EIF3A, FHDC1, PLAU, OGFOD1, RSL24D1, MTFR1L, SMCO3, CATSPERG, ALDH9A1, TNNC2, PKIB, RPS29, NDUFB1, NECTIN1, ATP7A,
TTC9C, RAMP1, GMEB1, TUBB4B, THAP11, DESI1, DDX51, MLN, GRSF1, ARPC1B, ZNF579, KCNK2, RELN, C5orf15, RBP3, FKBP2, ZFPM2, PNN, MED8, TBC1D15, PUM1, ZSCAN22, NDUFS6, RHPN2, CREB3L1,
MTIF3, SLC7A1, IRF2BP1, CCDC110, CD55, TRAPPC2B, TOMM5, ABCC5, ZNF239, WFDC3, SSR3, ERAP1, PFDN1, KCTD7, HDAC5, CTCF, PIK3R4, KIF13A, TRIP10, FTL, ATP6V0E1, ARHGEF12, FOXP2, PTOV1, CAPZB,
TOB2, GSTM1, RANBP6, SRF, AUH, MAP1LC3B, MERTK, SLC25A37, PTGER2, ZNRF2, ANAPC2, NFKBID, ORC2, VILL, MPND, PRPS2, AP4S1, PALB2, DPH2, FBXO46, GPR3, EEF2, LRRC45, IL1RAP, FGGY,
SERTAD2, RBM24, GSTCD, ZC2HC1C, PPIA, DLG2, ME2, ZNF470, HACL1, FBXL13, DYNLRB2, SCRN3, SPATA17, NR2F1, KBTBD8, USP36, PITPNC1, SWT1, SEMA7A, CDC42, CIAPIN1, ZNF274, MCC, MISP3, MSANTD4,
EPN1, RPRD1B, IGSF9B, BRI3BP, BICD2, RPS6KA5, YIPF4, TRMT1L, EDA2R, ARG2, EMC9, PCBP3, CYP46A1, C3orf49, PDCL, NCALD, PTGER4, ANKRD52, USP1, DEDD2, ZSWIM2, BBS10, YIPF5, ZNF747, NOL4,
INTS12, RTN4RL1, CCDC77, CANX, INPPL1, H2AC4, LAS1L, STMP1, ANAPC7, KCNH7, CENPO, CCDC152, ANO6, TUT7, SDC1, PUS7, CAMK2G, MRPS27, ICAM2, DNAJC12, FBXO16, MAP4K3, SRM, MSL2, ZBTB1,
CD6, POLDIP2, YJU2B, UPRT, F7, ZC3H7B, TBCEL, ENKUR, TPCN1, ALG6, NNAT, VGLL4, SRP14, HSD17B1, TMEM214, STAT5B, SLC22A23, STIMATE, ZNF397, PSPC1, MAP1S, DUSP5, ARL1, STARD13, PDCD4,
SFPQ, ZNF317, INAFM2, PGAM1, INO80C, ZNF98, ZNF713, DR1, CGRRF1, CAPS2, PLXNB3, KCNJ16, KLHL25, ENSA, THRB, GPBP1L1, FXYD3, TXNDC15, NR4A2, PTPDC1, KRT8, HNRNPH3, TFRC, EPHX1, TNC,
SIX4, PRPF40B, U2AF2, NHSL1, TMBIM1, CYP27A1, DISP3, CASTOR3P, HAS3, LRIG1, SUMO2, EEFSEC, LYPLA1, RNF207, RAP2A, SLC25A12, TBC1D25, THAP1, BEND6, IRF1, EMC1, CSNK1E, ZBTB18, COA5, CPED1,
GPR65, TMEM79, KHDRBS3, MROH1, NDE1, FGF14, SYNJ2, MRPL10, NRN1L, CHAC2, CENPW, RFT1, SHKBP1, SESTD1, NUP155, ZNF568, DHCR7, PAK2, TESC, POMT2, NECAP2, C4orf50, VPS13A, PNP, C2orf72,
STK32C, RAMAC, COPS7B, RAB5IF, GSDMA, RPS20, ZFP1, TOPORS, CHORDC1, BTBD10, DISC1, ABT1, SRRM5, B3GALNT2, TMED10, LCLAT1, TBL3, ATAD2B, ANO9, SLC12A2, MATCAP1, ZFP3, PIK3R3, ZNF776, ANKRD7,
MED18, IGLV3-10, TSPEAR, LRBA, ZFP82, ZBTB48, NFU1, APOBEC2, ITPRID2, RILPL2, ZBTB26, UFM1, CNOT4, ZNF571, NRIP1, PEX7, KANK3, CXCL5, ARHGAP31, CFAP276, ZNF74, CTPS2, CIZ1, MOB3A, IDS,
DIRAS3, SRP9, AKT2, ANAPC16, ATG9A, UBL3, ANKHD1, CLTA, RBM47, ZBTB7C, SLC50A1, ENTPD3, SLAIN2, GALNT3, ITGA3, PHLPP1, CZIB, HIP1, G3BP2, FAM3A, RWDD4, MTR, DOT1L, ZNF177, CNOT1,
GFOD2, DNAAF10, APOE, PRPF18, TLN1, TRIM35, CACNA1H, NWD1, SLC9A9, ETHE1, SUSD4, GRK5, ARRB2, ERVMER34-1, SCN8A, PINX1, PCCB, CCDC78, CALM2, PLEKHA8, MKRN2OS, USF3, MIEF2, FKTN, RNF10,
ATP6V1B2, HES7, NSD2, MTFP1, MTF2, TANGO2, H2AJ, ITGB3BP, TRAJ13, GPR137, VPS26B, LPCAT4, WBP2NL, UBE2Q2, DYNLL2, STK36, SNCA, IQCB1, ZNF668, HIRIP3, SSTR1, NDUFB5, TRIM66, CLTB, PFKFB2,
ZNF236, UTP15, GGCX, MAFB, RANBP2, CIBAR2, WASL, KIFC3, ZC3H4, NAA30, SOX5, STUB1, ABCA5, FGF1, MPI, ACTN1, FAM222B, IRF9, AKR1D1, GPBP1, CDC45, SCD, PSMA2, ATXN3, USP14,
DHX40, PAGR1, GDNF, ANKRD39, STX10, CATIP, WDR45B, CAD, UQCC1, EMID1, SPAG16, NR0B2, FAM8A1, CIMIP4, LRRC4, MCFD2, SCN7A, MRPL55, GJB1, RBX1, ZNF737, DDX55, CBLN1, DHX15, LRP6,
TRPM6, GRM8, SNX27, NAT10, BRF1, NDUFB3, OASL, AGBL4, S1PR2, DNER, BCL2L13, ARSI, PMEL, SLC9C1, GLI4, TATDN3, DNAJC10, IL10RB, NBPF3, CYC1, NDC80, ACO1, TMEM150A, AGBL5, PRSS35,
ERAP2, PCDHB3, MTMR8, PDLIM2, HIPK1, PROKR1, CDK5RAP2, IGSF8, RAB28, SPATS1, TMEM35B, ATAD5, LEMD2, ANXA7, GPAA1, POLM, ABHD17A, CCNL1, NME5, PGAM5, NICN1, ZNF738, RAB11FIP5, C22orf46P, CDK9,
SETD1B, FAM76A, ARHGAP12, MRPL20, GOLIM4, CHEK2, METTL23, ADAMTS6, RNF139, DNAJC25-GNG10, B3GAT2, PRPF40A, TXNIP, PCNX1, SREK1IP1, FGFBP3, SLC5A3, RNF20, CMTM7, PQBP1, ARFGEF2, YPEL2, SLFNL1, TOLLIP, FRS3,
CKAP2, SFXN2, MEF2D, RNF6, TLCD3B, NRBP2, PHF21B, GNS, ZNF773, NAT9, CKAP2L, UQCR10, PARL, RPS3, MBLAC2, MIDEAS, DUS1L, IGSF3, PIBF1, MED12, SMARCAD1, ACRBP, BLTP3A, FBL, ERBIN,
SLC36A1, FBXW7, ACP3, RPL35, PANK4, TCP11L1, PMPCB, FCHO1, PTK2B, ANKRD33, MPHOSPH8, RRP15, C1RL, LYNX1, IVNS1ABP, RTN4IP1, METTL5, CACNA1F, DMTN, EBP, CBX1, B3GLCT, MICOS10, LIMA1, CEMIP2,
PEX26, DMGDH, ABHD3, APTX, SUPT6H, TES, SATB2, PPP3CC, FKBP3, SAFB, DGLUCY, SLC37A1, CPD, CCDC71, ZNF345, CNBD2, TINCR, DHFR2, BEX1, PYCR2, JUND, C1QTNF2, RPS17, RALY, WDR5B,
BET1L, COPS7A, HEATR5B, PCBP4, TAX1BP3, METTL17, ODC1, FAM13A, RNASEK-C17orf49, LZTS3, POGZ, DOCK1, ATP10B, ITGB1BP1, PTPRE, TLR6, TMEM141, ONECUT2, CHCHD2, OR8G1, MARK4, SLBP, CHCHD5, KNDC1, MYO1D,
PSMD11, PLA2G2A, CEP120, PTGES2, KTI12, TYMS, SULT2B1, MAGEE2, CEBPZOS, SIPA1L3, TMEM25, NKX6-3, CRLS1, TMEM238, TMEM82, MASP2, UBAP1, DCAF1, GSTZ1, CACNG6, TRMT1, RELL1, AKAP12, BRD2, ATRX,
SNX24, BBOF1, MAP7, TNFRSF1A, EPCAM, COMMD2, MITD1, ANKRD18A, RALYL, GGA1, CLRN3, ATP8B2, SLC25A5, PLD3, ZWINT, PPARD, ANO8, TICAM1, SELL, ZNF513, LASP1NB, ALKBH1, HCFC1R1, SLC35B4, SLC12A6,
MSANTD3, S100A6, ZNF764, ERCC6L2, RPL22L1, BICDL2, KCTD8, DNM2, MAEA, HPN, RHOD, PPP1R3E, DIP2C-AS1, BTBD9, C1QC, SYTL2, POLDIP3, HR, CBX5, KLHDC10, YJU2, USP16, FAM161B, EGLN2, ASAH1,
RPN1, PIPOX, ISCU, ACTR8, C16orf95, SMAD5, WASHC5, SH3D19, BTN2A1, UQCRB, MINDY3, EFHB, RTL10, ACSL6, BRMS1, SLPI, WHAMM, CLIC4, NRDE2, C10orf53, TNKS2, SACK1B, FXR1, TOMM7, DUSP15,
ZBED11, TNRC6B, PUS10, CLDN11, KIF22, ACADS, SPIN3, PCBP1, DCTN2, EDEM3, ARPIN-AP3S2, GSPT2, FAM149B1, EEA1, COPRS, ASPHD2, ZNF148, APEH, ACTR1A, PTGR3, PLPP6, MINDY4, NUP133, ATXN7L2, ADCY5,
EIF5A2, AREG, TMED8, CCNA2, HDDC2, CORO6, PROSER3, PHAF1, RFXANK, ZNF584, SH3RF2, KLHL36, DNAJC1, CDS2, ZSCAN23, BDKRB2, CAPSL, SYCE2, GBP5, BCDIN3D, EXOC5, EXOG, PRUNE1, RBM27, BTBD18,
DNAL4, SLC33A2, URB1, APCDD1L, GPM6A, RAI14, ZNF627, C2orf76, MNS1, ZNF326, GLOD5, GOT2, PAAF1, BCL9L, PLXNB1, MFAP1, CBFB, CLEC12B, HS3ST3B1, USP42, TTF1, H2BC26, DDRGK1, STRBP, NANOS1,
REEP1, PEX13, PRRG4, LTBP3, MGST2, GMEB2, SERINC3, FAM32A, WNK4, EPHA1, MON2, ERCC2, ADAM22, CEP89, CDC42BPG, NCR3LG1, ACOT11, LAMTOR3, ARHGAP24, TRMT112, JUN, UFSP1, MED17, L2HGDH, GARIN2,
FOXN4, NFATC3, CLEC3B, BMI1, NMNAT3, ASB1, CPSF2, OGA, CIMAP1C, CAAP1, SPTY2D1, RBFOX2, CALM3, RAP1GDS1, SRSF10, ANKZF1, DDIT4L, RESF1, LMTK2, MBTD1, ADRB1, TESK2, EPHA3, PSMB6, CORO1B,
CCDC62, SLC29A4, TMEM178B, CHTOP, PHIP, ANKRD11, NEDD9, FOXO3, MIS18BP1, POGLUT2, BZW2, SENP7, TMED1, JAM3, VPS37C, FRAT2, C1orf50, RAB3B, ZBTB14, MTTP, STOX1, THOP1, MBOAT4, SPTLC3, USP47,
SMIM30, FASTKD4, FARSB, ENTPD7, EMC8, POLR2I, MRPS2, TMX1, OSGEP, CCDC57, ATIC, GLI1, TMEM208, SMU1, LZTR1, EFCAB6, FBXL20, HPDL, NIT1, CFAP300, E2F7, TMC7, TMEM129, ZNF79, SAXO1,
PPP2R5D, FAM114A2, LNP1, CCNP, RIPK3, CACNA1A, TMEM240, IFT122, POLR3C, EXD2, PCDHAC1, OCIAD2, GPS2, PPP1R26, PRKAA1, CNTN5, SPRY4, TMEM170B, TFB2M, ZNF770, ZNF132, CDK11B, IFT38, RFX5, GTF2F2,
MEX3B, ANKUB1, LRCH1, RIGI, MPZL1, GRB2, TTLL9, COPG1, PDE10A, CCDC146, LHB, ELOVL1, OMA1, LRRN1, KIZ, CDC25A, UTP18, TECPR2, LONP1, NT5C, XRCC2, TRIM59, POLG2, SQLE, CHPF2,
AMER1, CROCC2, HSF4, AHSA1, TASOR2, HOMER2, AURKAIP1, ZNF613, SNW1, USP31, ACAP2, TTC21A, KIF1B, ARMCX2, FUT4, TRAFD1, NF1, ORAI1, ECHS1, BLOC1S5, CUL3, FAM110A, GDF5, BCAS4, SACM1L,
ALDH1L1, FAM117A, IL5, KDM8, ACY3, ZNF287, SMAD2, C2orf15, PLK2, UIMC1, NT5DC2, DYNC2I1, BCO2, COX8A, HIRA, GAK, CETN3, PLA2G15, KREMEN1, NPR1, WDR3, IFT27, EIF4H, AFG2B, EPHA5,
SOX6, ZNF561, GGT7, CSE1L, TTI2, ZNF667, RPL26L1, IQCC, HINFP, FIRRM, SLC25A17, ERGIC2, VAC14, DST, SPATA6, DNAJC2, NUMA1, TRABD, TMPRSS12, GLUD1, DTD2, SPINDOC, CREM, CHRNB1, POLR1A,
SPINT2, LMAN2L, SUPT3H, DIRAS2, HARS2, GPR119, ZNF182, NLRP14, ZNF18, RAB9B, TZMP1, NTHL1, LMNB1, ZBTB10, STXBP3, ZNF253, ANKRD35, HOOK1, LMCD1, KLHL23, C19orf44, KDSR, UBASH3B, LY96, FITM2,
NHLRC1, OTUD6B, TGIF1, SPIN4, COG1, C1orf94, JAKMIP2, ZNF552, SNX4, DYNLT5, ELP2, TMCO4, ACP1, TRAJ57, FNIP2, HMGB1, CD74, ASXL1, SCNM1, NPTN, SGF29, INPP5A, ALOX5AP, WDFY2, RBM15B,
TMC1, RPN2, HNRNPUL2, GPATCH8, ZNF593, BPTF, FBXO34, MGAT2, QSER1, MED31, AHI1, PRUNE2, SLC2A4, BRD8, RAB2B, EIF5B, C1S, CTSF, SFT2D2, FAM78A, TTC9, IMPACT, PDE8A, HELB, SSPN,
RNF138, HMBS, PKMYT1, NUPR2, PDX1, PWWP3A, NR2F6, ATP5PF, SKIL, SEC23B, NPM3, ACSS2, TMCC1, ABCB6, RPUSD4, MAP4K5, FRMD3, P4HTM, NUDT15, XPO5, TIA1, LRRC46, FAM241A, ABTB2, BCAS3,
MMRN2, MAPKBP1, WDR48, TST, MEIS2, ALG2, CRELD1, MAPDA, ZC2HC1A, GYG1, LONRF2, CLCN2, STRADA, RBAK, ZAR1L, BIRC6, HES1, GRIA4, SMLR1, ZC3H12A, OLFM1, LETMD1, ARMCX5, SLC51B, HAX1,
MCPH1, DOCK9, TP53I13, ARAP1, RRBP1, TRMT5, DUSP23, FAM174B, ENDOG, STIMATE-MUSTN1, MYO9A, SPRYD4, TXN, TUBB2B, ARCN1, YARS1, DYDC1, ISOC1, MIDN, WDR24, TPMT, CD300LG, APMAP, EDRF1, LY6K,
C11orf91, GOLGA3, PCSK2, SLC12A5, HTR1E, ACTR5, NUBP1, ZUP1, ACAA2, LSM3, FOXJ2, POC1B, ELMOD1, VAPB, FOXA3, ZFAT, LFNG, CCNG1, RSBN1L, FGL2, ZNF500, H2AC20, KRABD5, ABHD4, VPS33A,
SKIC3, ZNF461, GSTO2, TBC1D13, OSGIN2, GRHL2, PXN, LAMTOR2, ILF3, FIS1, SOCS1, CLEC20A, CEP135, POLR2B, CENPC, MFN1, SRSF12, IL17RA, MYO10, POLR1G, ARMH1, NOL8, EFHC1, MRPL24, SLC26A5,
DNAJC27, KDELR3, ATP2B1, SMIM14, SPRED3, CNTNAP1, CSRNP3, NPC1, NSUN6, TIMELESS, SAT2, NSMCE2, HEMK1, PLCH1, WARS1, CEP290, TNFRSF11B, ENOPH1, C18orf21, HMGN1, SNCAIP, GTF2H3, ABCD4, RPL3L, BMP5,
PPP4R3B, ZNF81, CHD6, MRPS12, RPL36A, PRKDC, GMCL1, MAN2A1, ACD, YBEY, NBR1, MEPCE, ARGFX, PDIA4, JUNB, DRC3, CSPG5, INTS15, MON1B, TSLIG1, CEP250, BICRAL, TMED2, ZNF780B, ZNF14,
MPPE1, HERC3, UBE2T, COX5B, TAF5, RPS8, PNPLA3, SEPTIN4, CDC42EP2, BRCA2, TSPAN16, TRPM3, MEIKIN, IMMP1L, CD320, UBXN6, TRIQK, IGLV6-57, FBRS, RBM22, UBXN4, ATP13A1, USP49, CNKSR3, BIN3,
PIGM, KIF27, ZNF814, CINP, MIPEP, DUSP12, HOGA1, RASSF5, UBXN1, KLHDC8B, MLLT1, DIMT1, DCBLD2, PCSK4, TNPO3, AKAIN1, BPHL, DHDDS, DNAJC15, MARK2, BICDL1, BATF3, NHERF2, APOF, SPMAP2,
SRSF3, EED, MBP, UBXN2A, GTF3C3, LAMA5, RFK, TIMM10B, SORD, PHKB, STX17, SAXO2, FBXO4, TNKS, ZFP91-CNTF, ABCG1, ZNF416, ERICH6B, ZNF708, STX12, TRIM65, RNF7, ARMH3, DNAH7, AKR7A2,
TLCD1, ZNF629, FER, FN3K, OSBP, PREP, ZNF837, ZNF805, TBL1X, TBC1D31, GGN, CFAP299, DHFR, ANGEL1, ERCC4, ABCE1, HARBI1, RNF144B, TCP1, CDK13, AP1S3, RNF122, COQ3, CACNG7, GPR21,
ANXA4, FNDC8, JAK2, ITGB5, CCDC149, H2BC15, KIAA0825, IGFBP7, AOC3, TM7SF3, TARBP1, FUCA2, HLTF, SLC2A3, PKP4, ZNF407, DSCR8, TRMT11, DYNC1H1, DOHH, PCYT1A, NUP93, MED13, ETF1, ILRUN,
DLGAP5, EIF4A3, MTHFS, FYB2, HKDC1, C19orf48P, RRM2B, SPAG5, SHC2, KIF12, GSK3B, HAUS1, BAK1, RNF31, ZNF467, DNAI4, PPP1R36, AMIGO3, ZNF460, DRGX, C10orf143, MTX1, SPATA24, CLSTN1, TP53INP2,
ITGA7, TRIM33, RALGPS1, PLA2G4B, SCNN1G, RDX, TMEM192, SMIM5, ZNF514, UMAD1, GATC, SP5, ZSCAN16, HTT, STXBP5, SLC7A6, MIOX, AIFM2, PRR14, MAP4K2, RAB35, NUP50, FRYL, STK24, MEMO1,
ZNF511, ADAM29, HSD17B13, KLHL24, SIRT3, RAB34, ZCCHC9, CCDC14, SYN1, ALLC, POLR2E, RHOJ, SNX14, TM2D2, FOXP1, WBP1, SMIM10L1, H2AC12, ZNF586, EIF6, ZNF587, HACE1, ZNF337, HOXA7, TRAJ49,
FZD5, SEMA3E, MANF, ASB8, AIP, APLN, SUMF1, SPTBN1, NEURL4, SLC39A8, CRABP2, IFT20, ERCC3, USP46, VPS53, SNAI2, IFNGR2, SH3RF1, IGF2BP3, KCNJ11, SYT14, PCSK7, SMIM20, ANK3, FOXO4,
NKX6-1, GPATCH2L, TMEM51, TRIM25, MRPS7, CDK17, MRPS10, RMND5B, POLI, NAP1L3, EFNA4, NEURL1, MAPKAP1, RHBDL1, RPL17, SH2B1, SLC4A3, COX20, GALNT5, TMEM44, STXBP6, HJURP, CCDC167, GALNT18, PRPH,
ROCK1, RPSA, MRPL43, HNRNPUL1, ARMC9, PKIG, ATP5MG, TENM4, FAM53C, ZBTB49, HS2ST1, ANKRD28, CDKAL1, THADA, MAGEE1, CXCR6, FGD4, ZNF319, SVIP, TRIP4, SNX16, ORC5, ST6GALNAC3, SUN1, ZNF573,
ADAR, ZBTB25, SLC16A7, PCDH20, TET1, CPEB3, ABCF2, CORO1C, AP2A1, POLR1F, BSND, DNAJC4, CUL7, YDJC, PPP1R14B, KCNC2, PLEKHG5, PDCD2L, LDOC1, PITPNA, LNX1, PRSS3, APBB2, PCED1B, RTTN,
EMP2, R3HCC1L, PUM3, KRI1, PDHB, MAP7D2, ZNF620, ANO5, GLT8D2, SPINK2, SMURF1, HTATSF1, ASPH, SMYD3, SPEF1, TEX10, NPFF, ARHGAP22, PIM2, HLF, RHOH, OTUD5, ZNF786, RXFP4, PCDHB5,
RLIM, ETV3, STOM, SLC44A2, RRAS2, TMBIM6, AUTS2, SNRNP27, AP1M2, USP24, TMEM132B, VAMP1, IL17RE, GLRX3, GTF3A, DOLPP1, TOP2B, CTSL, TMEM196, TIGD3, DNAJC3, INSM2, NR1H2, LYPD5, DPM1,
BOP1, TAFAZZIN, PAK1, TLE4, SNAP47, ZNF763, BORCS8, ISCA2, RASL11B, NFE2L1, CUEDC2, APPL1, MRM3, EAF2, DNAAF3, CHMP4B, NUS1, NIPA2, LRRC74B, DKC1, NFASC, CASKIN2, CNTN1, AK3, ARL15,
ADO, RAB5C, PRRG2, TBX19, DCTN4, ERI3, ALDH4A1, CIART, ABHD14A-ACY1, TACC2, AHNAK, ARHGAP5, TMEM138, SIK3, FBXL5, SYVN1, LRRC24, RAB33A, RBM42, PHPT1, NCBP2L, PLK4, PCDHGC4, ASNS, DUSP16,
ATPAF2, USP39, GLP1R, NDST2, UQCC4, NUP188, ASNSD1, AIMP2, MTIF2, NCOA4, FOXK2, ALG14, CYTH1, BMAL2, CCT5, GLRX2, XKR9, GPALPP1, IMP4, SON, NPTX2, PRKN, ALDH6A1, GJB7, OR51A7,
RUSC2, PWP1, OBI1, MTCL1, NOL6, IFT88, ALKBH6, LRRC39, RABGEF1, IQSEC1, SEMA4F, ACACB, FAU, UEVLD, MYLIP, C1orf174, MED29, UBE2R2, ZNF841, C1orf116, TTC13, HEY1, CMTM8, KLHL27, EXOSC8,
PIDD1, ZNF782, DGKG, ZBTB5, IDUA, ZNF277, ERGIC3, ANKRD45, ST13, INKA1, ERGIC1, ETFBKMT, MLLT11, B3GNT5, SLC20A1, SPNS1, MARCHF10, MTCH1, UBE4A, XRCC3, CAMK2N2, COA6, HAPSTR1, RNF11, MOK,
ZNF669, ATP6V0E2, NOC4L, ATPSCKMT, UBE2C, RFX3, SLC35D3, ACYP2, PNPT1, DDX31, MCM4, PEX6, WIPI1, EARS2, SLC45A3, EP400P1, CLASP1, VPS28, KIAA1671, GPR155, MRPS31, SEZ6L2, RAC3, SPRED1, MRPL33,
ALG1, TRAV13-1, WBP1L, KLHL22, CEPT1, GTF2A2, ETS2, ZNF736, CKS1B, GPX3, TSLIG3C, PPY, IFNLR1, RHCE, LYSMD3, VRK1, COQ8B, SCN9A, GPRASP3, TFDP2, RBM3, ZNF700, MARCHF9, RHBDF1, LIG1,
TMPRSS2, SNX29, PPP1R2, MAZ, RNF44, PRMT7, POLR3E, RMND1, UGP2, NDUFA7, ENY2, ADCY7, RNF220, DDX19A, MYADM, FGFR1OP2, GAS2L3, RPL39, ALMS1, CAMKMT, ZNF790, TBC1D14, SMPDL3B, CFAP73, MNMIP1,
NRDC, CFAP96, DAPL1, MAB21L4, CTSC, CCDC69, SLC25A13, PLK3, ANKS1B, HMGCR, QKI, RSPRY1, LSS, DLX3, KLHDC4, XBP1, TMEM236, PARM1, CAMTA2, TAC3, PTTG1, EIF4A2, DUSP19, TMEM101, PIF1,
DIAPH3, ENHO, ENPP1, HNRNPA2B1, LACC1, SCAI, LRRC34, NUP153, CRKL, ALDH3A2, ARHGEF38, MTRF1, ZNF2, BBLN, IFT70A, TBC1D16, RTL6, SENP1, UBR1, INIP, DIP2A, ERC1, GABRA6, TCN2, CEP95,
BECN1, IL20RA, FTSJ1, GINS2, GPR63, SF3B6, ABITRAM, SLC35A2, ADSS2, SNAI3, KNTC1, IL12RB2, WDR27, FAM234A, TREX1, ATP6V1F, NR1D1, SFT2D1, EIF4ENIF1, SNX6, SEPTIN7, MCM8, RABEPK, CRELD2, LARP4B,
SLC25A20, THAP2, RNF214, RNF24, PRNP, KAT2B, ZNF778, NUDT8, ZDHHC4, ZBTB32, CREBL2, CDK1, DENND2D, FAABTP, FOS, CCNT1, LYAR, CHIC1, FNIP1, RPAP1, TRIM69, ZMYND10, NALF2, HUS1, GLYR1,
PDE9A, PES1, EFNA1, RPL14, ATF4, POLR2L, PORCN, SLC4A4, HMG20A, ZNF783, TSPYL4, TRAPPC2, BIRC7, COL4A1, SLC44A1, ANAPC5, GALE, HAPLN1, IL5RA, ANKRD34A, ADGB, IGFBP3, PPP4R3A, CEP350, GHITM,
ZNF71, SYTL1, MTMR11, PGAM2, TPRA1, CPEB2, LIN54, SELENOP, SLC29A2, CYP4F3, CCDC175, CALB2, PIERCE2, MYT1L, STT3B, TIMM8B, IL17RB, RALGDS, CYB5R1, HERC1, TTYH3, GET1, DAPK1, OMD, NMT1,
RAB8B, TREM1, LCORL, AGBL2, TAF11, NAA40, TOR1AIP2, ATXN7, TRAF7, DENND4A, FCF1, THBS3, CCNI, SEC63, H1-10, FAM131A, MBTPS2, TMEM43, SLC39A9, TTI1, IPMK, ANKRD54, NDUFC1, ZMPSTE24, RASA1,
EIF4G1, ULK2, GPX1, ZNF831, ZKSCAN8, AKIP1, AVPR1B, ANKRD37, JAZF1, PCDHGA3, SLC17A7, FSIP2, IWS1, EXOSC2, EBNA1BP2, STMN4, CLBA1, BAG6, ANXA10, TRIM32, ABHD12, GPER1, PWWP2B, LSR, VIL1,
KIAA0040, TIFA, ENAH, GNG12, HSPA9, SUCLG1, CTNNA3, NCCRP1, CBFA2T2, STX5, ANKS3, RUFY4, POLD4, KIF16B, TBC1D23, KIF4A, RIOK1, UGT1A5, TSNARE1, CENPI, ETFB, ODF2L, C1QL4, FAF1, OSGEPL1,
FADD, CHRNB2, LIMS1, CSNK1G2, BCAT2, CREB3L4, FGD3, AAR2, EFL1, BRINP2, TRIOBP, CNRIP1, AFMID, DENND4C, REC8, SNRPN, ZNF101, NARS2, TBC1D2B, EDN3, IRF2BP2, TSC22D4, FAM171B, HERC4, TMEM259,
DNPH1, PHACTR2, IFT54, LANCL2, MAP3K1, BRIP1, SETD5, STN1, TNRC18, EVI5L, PRELID3A, COX14, COMTD1, CAMK1D, TRAV41, CEP78, GEMIN6, UFD1, TIGD6, HYCC1, ATG16L1, COLGALT1, NAA60, CDKN2A, ANGEL2,
CDC37L1, COMMD6, RBM4B, PSKH2, SNRPA1, LIG3, MIR1915HG, ZDHHC5, DAZAP2, GRPEL2, UROS, TMEM38A, NCOA6, RADX, KREMEN2, FAH, NCOA7, SYF2, VRK2, FOXN2, ALS2, MACIR, EEIG2, ZCCHC7, TMEM151A,
ZMYND19, LIN52, FAIM, ZNF146, CAMSAP1, YWHAZ, HIVEP1, SLC2A12, PNKD, CDK2, SARNP, TTBK2, TMEM41A, ACTN3, MRPL4, AP4B1, TWNK, HMSD, PPEF1, PLRG1, C22orf23, CARMIL3, ZNF641, GPR61, HS1BP3,
PARD6A, MYL12B, ZNF57, TMF1, GNAZ, PLXDC1, ECSIT, NPM1, ADGRF3, SCD5, KIAA0232, DERL1, NPPA, FOSL1, KCTD2, PPP2R2A, POLK, RXYLT1, BCL6, RBM15, SCYL2, NRG1, TMEM63B, CFAP107, POLL,
ZNF285, ZNF774, NRG3, ALG12, LHFPL6, FZD1, GID8, PSMB5, ZNF687, PNPLA6, MFSD11, NDUFC2, BTRC, UGT8, MRPL42, TYSND1, SPRY1, ZNF611, SPOP, CCDC163, CNP, UBAP2, TOP3B, RPUSD2, DCP1A,
GCAT, TCTN2, JOSD2, ABHD14B, SLFN12L, CCDC106, EPB41L4B, GPN1, NEK7, TPP1, UVSSA, RRP1, FOXRED1, ADAM10, UBE2L5, DAD1, TAF5L, SLU7, DDHD1, ENKD1, ZNF674, PATJ, PRELID3B, PGBD3, LEO1,
SLC25A14, RPL29, RAB1A, RPS6KA6, FADS2, RIBC1, ADAT2, DHPS, LPIN1, PSMD7, ZNF234, CHRAC1, DACH1, KSR2, SEC16A, ZDHHC9, MCF2L2, MAGT1, LNX2, KIDINS220, CHKA, ATP6V1D, ZFYVE1, PRSS51, CYP20A1
